# fatty acid omega-oxidation

Organism: Sus scrofa
Source: Gene Ontology annotations
Aspect: biological process
Evidence codes: IEA electronic annotation

A fatty acid oxidation process in which the methyl group at the end of the fatty acid molecule (the omega carbon) is first oxidized to a hydroxyl group, then to an oxo group, and finally to a carboxyl group. The long chain dicarboxylates derived from omega-oxidation then enter the beta-oxidation pathway for further degradation.

Genes annotated directly (2):
- ADH4 (alcohol dehydrogenase 4 (class II), pi polypeptide): involved in, IEA
- CYP4V2 (cytochrome P450 family 4 subfamily V member 2): involved in, IEA

Identifier: GO:0010430
Parent terms: is a fatty acid oxidation
